Cell type: CD8+ T cell, Undefined, Melanoma
Species: Homo sapiens
Database: CellMarker 2.0
Cell Ontology: CL:0000625
Papers: A gene expression signature of TREM2 hi macrophages and γδ T cells predicts immunotherapy response. Nature communications 2020 (PMID 33033253) | Single-cell RNA-sequencing analyses identify heterogeneity of CD8+ T cell subpopulations and novel therapy targets in melanoma. Molecular therapy oncolytics 2021 (PMID 33575475)
Tissue: Undefined
Condition: Melanoma

Marker genes (3):
- CD3: experiment (PMID 33033253)
- CD8A (CD8 subunit alpha): experiment (PMID 33033253, 33575475)
- CD8B (CD8 subunit beta): experiment (PMID 33575475)
